mitotic actomyosin contractile ring assembly actin filament organization (GO:1903479)
Mus musculus, miEAA, GO Annotations indirect mature

microRNAs (9):
mmu-miR-301b-3p, mmu-miR-34b-5p, mmu-miR-466d-5p, mmu-miR-466k, mmu-miR-466i-5p, mmu-miR-466l-5p, mmu-miR-124-3p, mmu-miR-684, mmu-miR-760-5p
